Organism: Gallus gallus
Source: Gene Ontology annotations
Aspect: biological process
Evidence codes: IBA biological aspect of ancestor; IEA electronic annotation; ISS sequence or structural similarity

Genes annotated directly (3):
- CDK6 (cyclin dependent kinase 6): involved in, IEA
- HSPA9 (heat shock protein family A (Hsp70) member 9): involved in, IEA; ISS
- P4HTM (prolyl 4-hydroxylase, transmembrane): involved in, IBA

Further genes annotated to more specific terms (18):
- ABCB10 (ATP binding cassette subfamily B member 10)
- ACVR1B (activin A receptor type 1B)
- BRD1 (bromodomain containing 1)
- ETS1 (v-ets avian erythroblastosis virus E26 oncogene homolog 1)
- FAM210B (family with sequence similarity 210 member B)
- HMGB2 (high mobility group box 2)
- HOXA5 (homeobox A5)
- INHBA (inhibin beta A subunit)
- KDM1A (lysine demethylase 1A)
- LDB1 (LIM domain binding 1)
- MAPK14 (mitogen-activated protein kinase 14)
- MED1 (mediator complex subunit 1)
- NCKAP1L (NCK associated protein 1 like)
- PRKDC (protein kinase, DNA-activated, catalytic polypeptide)
- RBFOX2 (RNA binding fox-1 homolog 2)
- STAT1 (signal transducer and activator of transcription 1)
- STAT3 (signal transducer and activator of transcription 3)
- ZFPM1 (zinc finger protein, FOG family member 1)

GO term: regulation of erythrocyte differentiation
Any process that modulates the frequency, rate or extent of erythrocyte differentiation.
Identifier: GO:0045646
Synonyms: regulation of RBC differentiation; regulation of red blood cell differentiation
Parent terms: is a regulation of myeloid cell differentiation
Regulates: regulates erythrocyte differentiation
Child terms with annotated genes: regulation of definitive erythrocyte differentiation (2); regulation of primitive erythrocyte differentiation (1); negative regulation of erythrocyte differentiation (3); positive regulation of erythrocyte differentiation (14)
